Organism: Mus musculus
Source: Rat Genome Database disease ontology annotations
Evidence codes: IDA direct assay; IEP expression pattern; IMP mutant phenotype; ISO sequence orthology

Genes annotated directly (155):
- Ace: ISO PMID:21680852
- Ace2: ISO PMID:20528771
- Acta1: ameliorates, IEP PMID:24920753
- Acvr2b: treatment, ISO PMID:27732750
- Adam17 (a disintegrin and metallopeptidase domain 17): treatment, ISO PMID:22015440
- Adam2 (a disintegrin and metallopeptidase domain 2): ISO PMID:11967014
- Adamts1: ISO PMID:18272597
- Adipoq (adiponectin, C1Q and collagen domain containing): treatment, ISO PMID:21412771
- Adm: ISO PMID:20538296 | treatment, ISO PMID:20538296
- Akr1a1: IMP PMID:31089212
- Aldh2: IMP PMID:22022451
- Anxa1: treatment, ISO PMID:20953576
- Anxa5 (annexin A5): ISO PMID:21918686
- Apaf1: treatment, ISO PMID:26362957
- Apoa1: treatment, ISO PMID:18535924
- Atm: ISO PMID:22768306
- Bax: treatment, ISO PMID:23151253
- Bcl2: ISO PMID:18221257 | treatment, ISO PMID:29285062
- Bdkrb1: IMP PMID:18725957
- Becn1: treatment, ISO PMID:26412257
- Bmi1 (Bmi1 proto-oncogene, polycomb ring finger): IEP PMID:18467665
- Bnip3 (BCL2/adenovirus E1B interacting protein 3): ISO PMID:23698117
- C3: ISO PMID:41189475 | treatment, ISO PMID:19691975
- Calca: ISO PMID:19194162
- Casp3: treatment, ISO PMID:23151253
- Casp7: ISO PMID:17596683
- Ccl11: treatment, IDA PMID:22160777
- Ccl2: IEP PMID:20396927 | ameliorates, IEP PMID:24920753 | treatment, ISO PMID:18650485
- Ccn1: ameliorates, IMP PMID:24920753
- Cd14 (CD14 antigen): IEP PMID:10966493
- Cd40: treatment, ISO PMID:25993320
- Cfb: IMP PMID:12538716; IMP PMID:16467447
- Cfh: ISO PMID:20538296 | treatment, ISO PMID:20538296
- Ciita: IEP PMID:14569092
- Cited1: IEP PMID:18467665
- Col1a1: ameliorates, IEP PMID:24920753
- Col3a1: ameliorates, IEP PMID:24920753
- Csf1: IMP PMID:23143303; ISO PMID:19196448
- Csf1r: IMP PMID:23143303
- Ctla4 (cytotoxic T-lymphocyte-associated protein 4): IMP PMID:22189844; ISO PMID:9407517
- Cxcl2 (C-X-C motif chemokine ligand 2): ameliorates, IEP PMID:24920753
- Cxcr2: IMP PMID:20038794
- Cyp19a1: treatment, ISO PMID:23552495
- Daxx: IEP PMID:18480747; ISO PMID:18480747
- Ddr1: IEP PMID:31383731
- Dhfr: treatment, ISO PMID:18408363
- Drd3: treatment, ISO PMID:25989500
- Eed: IEP PMID:18467665
- Egln1: ISO PMID:19349364
- Egln3: ISO PMID:19349364
- Elane: treatment, ISO PMID:16980042
- Eng: IMP PMID:16751653; ISO PMID:16751653
- Ep300 (E1A binding protein p300): ISO PMID:23936185
- Epo: treatment, ISO PMID:19961832; ISO PMID:25581532
- Ezh2: IEP PMID:18467665
- F3: ISO PMID:25883098
- Fas: treatment, ISO PMID:29285062
- Fasl: treatment, ISO PMID:29285062
- Fcgr1: treatment, ISO PMID:22402584
- Fga (fibrinogen alpha chain): ISO PMID:21685370
- Fgb: ISO PMID:21685370 | treatment, ISO PMID:21685370
- Fgfr2: IEP PMID:20591940 | ameliorates, IMP PMID:29344510 | exacerbates, IMP PMID:32523960; ISO PMID:22688984
- Fgg: ISO PMID:21685370
- Fn1: ISO PMID:11352844
- Fos: IEP PMID:19095962
- G6pdx: ISO PMID:17250641
- Gfer: ISO PMID:20332418 | treatment, ISO PMID:20332418
- Glo1: ISO PMID:19211689
- Gpx3: ISO PMID:22442209; ISO PMID:37033969
- Gsr: treatment, ISO PMID:24630969
- Gstm1: ISO PMID:29137244
- Gstt1 (glutathione S-transferase, theta 1): ISO PMID:37033969
- H2ax: treatment, ISO PMID:23726287
- Has1: ISO PMID:22529164
- Has2: ISO PMID:22529164
- Havcr1: IEP PMID:23019274; ISO PMID:23085062; ISO PMID:23552495
- Hc: ISO PMID:41189475 | ameliorates, ISO PMID:41189475
- Hif1a: severity, ISO PMID:22432008 | treatment, ISO PMID:17519789
- Hmox1: treatment, ISO PMID:21291499
- Hsf1: ISO PMID:23102208
- Hsp90aa1: treatment, ISO PMID:24166465
- Hsp90b1: treatment, ISO PMID:24166465
- Hspa8 (heat shock protein family A (Hsp70) member 8): ISO PMID:7569112
- Hyal1: ISO PMID:22529164
- Hyal2: ISO PMID:22529164
- Ifng: treatment, IEP PMID:28355607
- Igf1r: ISO PMID:10990448
- Ikbkb: treatment, ISO PMID:19546526
- Il10: IEP PMID:28664613 | treatment, ISO PMID:24079335
- Il12b: ameliorates, IEP PMID:24920753
- Il18: treatment, ISO PMID:22089199
- Il1b: ISO PMID:20030532 | ameliorates, IEP PMID:24920753
- Il1rn: IMP PMID:16849996; ISO PMID:18363573; ISO PMID:9555664
- Il6: ameliorates, IEP PMID:24920753
- Inhbb: ISO PMID:27732750
- Itgb2: ISO PMID:11007822; ISO PMID:20504838
- Kcnj11: ISO PMID:21250976
- Kl (klotho): ISO PMID:16204278 | treatment, IMP PMID:16204278
- Kmt2a: IEP PMID:31570196
- Lcn2: IEP PMID:20181666; IEP PMID:27800610; ISO PMID:23085062; 1 more
- Lep: resistance, ISO PMID:22969992
- Lgals3: ISO PMID:10980121
- Map1lc3a: IEP PMID:20075199 | treatment, ISO PMID:26412257
- Map3k5: treatment, ISO PMID:23952292
- Mc1r: ISO PMID:18790174
- Mir146: treatment, ISO PMID:27760486
- Mir320: treatment, ISO PMID:27760486; ISO PMID:31089916
- Mir423: treatment, ISO PMID:29137244
- Mir494: ameliorates, IMP PMID:23160513
- Mpo: IMP PMID:18055546; ISO PMID:22950848
- Muc1: treatment, ISO PMID:22019164
- Myc: ISO PMID:17220792
- Ndufb8: IEP PMID:22160772; ISO PMID:24096033
- Nes: ISO PMID:24503548
- Nfe2l2: treatment, ISO PMID:31089916
- Nos2: treatment, ISO PMID:18408363
- Nos3: treatment, ISO PMID:18408363; ISO PMID:29291552
- Nox1: treatment, ISO PMID:34244746
- Nppa: ISO PMID:20471588
- Nqo1: treatment, ISO PMID:21545725
- Nr4a1: IEP PMID:22343121 | severity, IMP PMID:22343121
- Ogg1 (8-oxoguanine DNA-glycosylase 1): ISO PMID:12531391
- Pax2: ISO PMID:12444203
- Pdgfb: ISO PMID:10550325
- Pdgfra: ISO PMID:10550325
- Pdgfrb: ISO PMID:10550325; ISO PMID:12819032
- Peg10: IEP PMID:16778176
- Pkd2: ISO PMID:12454224
- Ppargc1a: treatment, ISO PMID:24918615
- Prnp: ameliorates, ISO PMID:38078417
- Ptgis: IEP PMID:30413885
- Rnls: IEP PMID:23393318; IMP PMID:23393318; ISO PMID:23393318
- Sell (selectin, lymphocyte): ISO PMID:7537789
- Serpinc1: ISO PMID:26108065 | severity, ISO PMID:26108065
- Serpine1: ameliorates, IEP PMID:24920753
- Shh: IEP PMID:24744439
- Sirt1: treatment, ISO PMID:22324445
- Six2: IEP PMID:18467665
- Slc22a1: ISO PMID:21835768
- Slc22a2: ISO PMID:21835768
- Slc34a1: ISO PMID:15775707
- Src: ISO PMID:12819032
- Stat6: severity, IMP PMID:12709397
- Suz12: IEP PMID:18467665
- Tfpi: ISO PMID:11796005
- Tgfb1: ameliorates, IEP PMID:24920753
- Tlr2: IEP PMID:11801667; IMP PMID:20130923 | severity, IMP PMID:22750071 | treatment, IDA PMID:23023072; ISO PMID:23239000
- Tlr4: IEP PMID:11801667; IMP PMID:20130923 | treatment, ISO PMID:23239000
- Tnf: ISO PMID:19925291 | ameliorates, IEP PMID:24920753
- Tnfrsf1a (tumor necrosis factor receptor superfamily, member 1a): IEP PMID:22728466
- Vcam1: ISO PMID:20164827
- Vwf: ISO PMID:12684225
- Wt1 (WT1 transcription factor): IEP PMID:18467665
- Xdh: treatment, ISO PMID:20616412; ISO PMID:22995295
- Zfp667: ameliorates, IEP PMID:24920753

Further genes annotated to more specific terms (11):
- Plau (plasminogen activator, urokinase)
- Pparg (peroxisome proliferator activated receptor gamma)
- Ccl3 (C-C motif chemokine ligand 3)
- Pdgfa (platelet derived growth factor, alpha)
- Alb (albumin)
- Aco1 (aconitase 1)
- Clu (clusterin)
- Ccn2 (cellular communication network factor 2)
- Mmp7 (matrix metallopeptidase 7)
- Mmp3 (matrix metallopeptidase 3)
- Cs (citrate synthase)

Disease: Kidney Reperfusion Injury
Adverse functional, metabolic, or structural changes in ischemic tissues resulting from the restoration of blood flow to the kidney, including swelling; hemorrhage; necrosis; and damage from free radicals.
Identifier: DOID:9006223
Synonyms: Kidney Ischemia-Reperfusion Injury; Renal Ischemia-Reperfusion Injury; Renal Reperfusion Injury
Parent terms: is a acute kidney failure; is a Reperfusion Injury
Child terms with annotated genes: Chronic Allograft Nephropathy (15)
